voltage-gated potassium channel activity
Rattus norvegicus, Gene Ontology annotations

Enables the transmembrane transfer of a potassium ion by a voltage-gated channel. A voltage-gated channel is a channel whose open state is dependent on the voltage across the membrane in which it is embedded.

Identifier: GO:0005249
Synonyms: voltage gated potassium channel activity; voltage-dependent potassium channel activity; voltage-gated potassium ion channel activity; voltage-sensitive potassium channel
Parent terms: is a potassium channel activity; is a voltage-gated monoatomic cation channel activity
Child terms with annotated genes: inward rectifier potassium channel activity (27); delayed rectifier potassium channel activity (24); open rectifier potassium channel activity (1); outward rectifier potassium channel activity (23); voltage-gated potassium channel activity involved in cardiac muscle cell action potential repolarization (13); voltage-gated potassium channel activity involved in SA node cell action potential depolarization (1)
Aspect: molecular function
Evidence codes: IBA biological aspect of ancestor; IDA direct assay; IEA electronic annotation; IMP mutant phenotype; ISO sequence orthology; ISS sequence or structural similarity; TAS traceable author statement

Genes annotated directly (36):
- Kcnc4 (potassium voltage-gated channel subfamily C member 4): enables, IDA PMID:1840526; IEA; ISO
- Kcnq2 (potassium voltage-gated channel subfamily Q member 2): enables, IDA PMID:11038262; IDA PMID:11230508; IEA; IBA; 1 more
- Kcne2 (potassium voltage-gated channel subfamily E regulatory subunit 2): enables, IDA PMID:15292247; IEA
- Kcnc3 (potassium voltage-gated channel subfamily C member 3): enables, IDA PMID:1381835; IDA PMID:21479265; IEA; ISS; 1 more
- Snap25 (synaptosome associated protein 25): enables, IDA PMID:16478442; IEA
- Kcnh8 (potassium voltage-gated channel subfamily H member 8): enables, IMP PMID:9714851; IEA; IBA
- Kcnq5 (potassium voltage-gated channel subfamily Q member 5): enables, IMP PMID:12032157; IEA; IBA; ISO
- Kcnh3 (potassium voltage-gated channel subfamily H member 3): enables, IEA; IBA
- Lrrc38 (leucine rich repeat containing 38): enables, IBA
- Kcnc2 (potassium voltage-gated channel subfamily C member 2): enables, IDA PMID:10482766; IDA PMID:7643197; IEA; ISO
- Kcnd3 (potassium voltage-gated channel subfamily D member 3): enables, IDA PMID:10325948; IMP PMID:12150935; IDA PMID:12967630; IDA PMID:27198182; 1 more
- Kcna3 (potassium voltage-gated channel subfamily A member 3): enables, IDA PMID:19773357; TAS PMID:2351830; IDA PMID:2361015; IMP PMID:2555158; 4 more
- Kcnb1 (potassium voltage-gated channel subfamily B member 1): enables, IDA PMID:15046870; IEA; ISO
- Lrg1 (leucine-rich alpha-2-glycoprotein 1): enables, IBA
- Kcna1 (potassium voltage-gated channel subfamily A member 1): enables, IMP PMID:2555158; IEA; ISS; ISO
- Kcna4 (potassium voltage-gated channel subfamily A member 4): enables, IDA PMID:2384173; IMP PMID:2555158; IEA; ISO
- Kcnc1 (potassium voltage-gated channel subfamily C member 1): enables, IEA; ISO; ISS PMID:10482766; ISS PMID:1378392; 1 more
- Kcnh7 (potassium voltage-gated channel subfamily H member 7): enables, IDA PMID:15677682; IEA
- Lrrc55 (leucine rich repeat containing 55): enables, IBA; ISO
- Kcnq4 (potassium voltage-gated channel subfamily Q member 4): enables, IEA; ISS; ISO
- Kcnh4 (potassium voltage-gated channel subfamily H member 4): enables, IEA; IBA
- Lrrc26 (leucine rich repeat containing 26): enables, IBA; IEA; ISO
- Kcnk9 (potassium two pore domain channel subfamily K member 9): enables, IEA; ISO
- Kcna7 (potassium voltage-gated channel subfamily A member 7): enables, IEA; ISO
- Kcnh6 (potassium voltage-gated channel subfamily H member 6): enables, IDA PMID:15677682; IEA
- Kcna2 (potassium voltage-gated channel subfamily A member 2): enables, IDA PMID:1715584; IMP PMID:2555158; IDA PMID:9635436; IEA; 1 more
- Kcna10 (potassium voltage-gated channel subfamily A member 10): enables, IEA; ISO
- Kcna5 (potassium voltage-gated channel subfamily A member 5): enables, IDA PMID:2361015; ISO
- Kcnq3 (potassium voltage-gated channel subfamily Q member 3): enables, IDA PMID:9836639; IEA; IBA; ISO
- Kcne1 (potassium voltage-gated channel subfamily E regulatory subunit 1): contributes to, ISO | enables, IMP PMID:11810210
- Hcn3 (hyperpolarization-activated cyclic nucleotide-gated potassium channel 3): enables, IEA; IBA; ISO
- Kcnh2 (potassium voltage-gated channel subfamily H member 2): enables, IDA PMID:15677682; IEA; ISO
- Kcna6 (potassium voltage-gated channel subfamily A member 6): enables, IDA PMID:1993474; IEA; ISO
- Kcnd2 (potassium voltage-gated channel subfamily D member 2): enables, IDA PMID:10325948; IDA PMID:12967630; IDA PMID:14980206; IMP PMID:16123112; 3 more
- Kcnma1 (potassium calcium-activated channel subfamily M alpha 1): enables, IDA PMID:10651830; IEA; ISO
- Kcnq1 (potassium voltage-gated channel subfamily Q member 1): contributes to, ISO | enables, IEA; ISO

Genes annotated directly: enables, IEA (20):
Cnga2, Kcnab1, Kcnab2, Kcnab3, Kcnb2, Kcnd1, Kcne3, Kcne4, Kcne5, Kcnf1, Kcng1, Kcng2, Kcng3, Kcng4, Kcnh1, Kcns1, Kcns2, Kcns3, Kcnv1, Kcnv2

Genes annotated directly: enables, ISO (4):
Kcnj11 Kcnk2 Lrrc52 Tmem43

Genes annotated directly: enables, IEA; ISS; IBA; ISO (4):
Kcnh5 Hcn2 Hcn1 Hcn4

Shown not to apply (4):
- Kcnk1 (potassium two pore domain channel subfamily K member 1)
- Kcna3 : enables, ISO
- Kcne1 : enables, ISS; ISO
- Kcna5 : enables, ISO

Further genes annotated to more specific terms (34):
- Kcnj1 (potassium inwardly-rectifying channel, subfamily J, member 1)
- Kcnk16 (potassium two pore domain channel subfamily K member 16)
- Kcnk10 (potassium two pore domain channel subfamily K member 10)
- Kcnn4 (potassium calcium-activated channel subfamily N member 4)
- Kcnk6 (potassium two pore domain channel subfamily K member 6)
- Kcnj3 (potassium inwardly-rectifying channel, subfamily J, member 3)
- Kcnj2 (potassium inwardly-rectifying channel, subfamily J, member 2)
- Kcnj10 (potassium inwardly-rectifying channel, subfamily J, member 10)
- Kcnj6 (potassium inwardly-rectifying channel, subfamily J, member 6)
- Kcnj5 (potassium inwardly-rectifying channel, subfamily J, member 5)
- Kcnk4 (potassium two pore domain channel subfamily K member 4)
- Kcnt1 (potassium sodium-activated channel subfamily T member 1)
- Kcnk7 (potassium two pore domain channel subfamily K member 7)
- Kcnn3 (potassium calcium-activated channel subfamily N member 3)
- Kcnk3 (potassium two pore domain channel subfamily K member 3)
- Kcnk18 (potassium two pore domain channel subfamily K member 18)
- Kcnk13 (potassium two pore domain channel subfamily K member 13)
- Abcc9 (ATP binding cassette subfamily C member 9)
- Kcnip2 (potassium voltage-gated channel interacting protein 2)
- Scn2b (sodium voltage-gated channel beta subunit 2)
- Kcnj9 (potassium inwardly-rectifying channel, subfamily J, member 9)
- Kcnn1 (potassium calcium-activated channel subfamily N member 1)
- Kcnj4 (potassium inwardly-rectifying channel, subfamily J, member 4)
- Kcnt2 (potassium sodium-activated channel subfamily T member 2)
- Kcnj16 (potassium inwardly-rectifying channel, subfamily J, member 16)
- Kcnj13 (potassium inwardly-rectifying channel, subfamily J, member 13)
- Kcnn2 (potassium calcium-activated channel subfamily N member 2)
- Kcnk1 (potassium two pore domain channel subfamily K member 1)
- Kcnj12 (potassium inwardly-rectifying channel, subfamily J, member 12)
- Kcnj15 (potassium inwardly-rectifying channel, subfamily J, member 15)
- Kcnj8 (potassium inwardly-rectifying channel, subfamily J, member 8)
- Kcnj14 (potassium inwardly-rectifying channel, subfamily J, member 14)
- Kcnk5 (potassium two pore domain channel subfamily K member 5)
- Kcnk12 (potassium two pore domain channel subfamily K member 12)
